GO term: xanthine catabolic process
Species: Mus musculus
Database: Gene Ontology annotations
Description: The chemical reactions and pathways resulting in the breakdown of xanthine, 2,6-dihydroxypurine, a purine formed in the metabolic breakdown of guanine but not present in nucleic acids.
Identifier: GO:0009115
Synonyms: xanthine breakdown; xanthine catabolism; xanthine degradation
Parent terms: is a purine nucleobase catabolic process; is a xanthine metabolic process
Aspect: biological process
Evidence codes: IBA biological aspect of ancestor; IDA direct assay; IEA electronic annotation; ISO sequence orthology; ISS sequence or structural similarity

Genes annotated directly (4):
- Urah (urate (5-hydroxyiso-) hydrolase): involved in, IDA PMID:16462750
- Uox (urate oxidase): involved in, IDA PMID:4207016
- Xdh (xanthine dehydrogenase): involved in, IDA PMID:1590774; ISS; IBA; ISO; 2 more
- Urad (ureidoimidazoline (2-oxo-4-hydroxy-4-carboxy-5) decarboxylase): involved in, IDA PMID:16462750
